Organism: Macaca mulatta
Source: Gene Ontology annotations
Aspect: molecular function
Evidence codes: IBA biological aspect of ancestor; IEA electronic annotation

Genes annotated directly (4):
- GLYAT (glycine-N-acyltransferase): enables, IEA; IBA
- GLYATL3 (glycine-N-acyltransferase like 3): enables, IBA; IEA
- A0A5F7ZKX9: enables, IBA; IEA
- LOC701437: enables, IEA

GO term: glycine N-acyltransferase activity
Catalysis of the reaction: acyl-CoA + glycine = CoA + N-acylglycine.
Identifier: GO:0047961
Parent terms: is a amino acid acyltransferase activity
